Gene set: GOMF_SINGLE_STRANDED_DNA_3_5_DNA_EXONUCLEASE_ACTIVITY
Species: Mus musculus
Database: MSigDB 2026.2.Mm, GO molecular function
Description: single-stranded DNA 3'-5' DNA exonuclease activity
Exact source: GO:0008310

Members (6):
Exd2, Isg20, Meiob, Pole, Polg, Tatdn3
